CF502
Homo sapiens, Probes & Drugs

Targets (5):
- ADORA2A (adenosine A2a receptor): agonist; biochemical pActivity 5.63; cellular pActivity 5.64
- ADORA1 (adenosine A1 receptor): agonist; biochemical pActivity 6.59; cellular pActivity 6.58
- ADORA3 (adenosine A3 receptor): agonist; biochemical pActivity 9.54; cellular pActivity 9.54
- ADORA2B (adenosine A2b receptor): agonist; biochemical pActivity 5.0
- HTR2B (5-hydroxytryptamine receptor 2B): cellular pActivity 5.49
